# 15867264-Table2

Organism: Homo sapiens
Source: Enrichr library GeneSigDB
Set type: gene signatures transcribed from tables of published papers
Resource: https://pubmed.ncbi.nlm.nih.gov/22110038/

Genes (34):
- HOXA5 (homeobox A5)
- RARRES2 (retinoic acid receptor responder 2)
- CXCL8 (C-X-C motif chemokine ligand 8)
- TGM2 (transglutaminase 2)
- CRABP2 (cellular retinoic acid binding protein 2)
- EVX1 (even-skipped homeobox 1)
- HOXB6 (homeobox B6)
- HOXD3 (homeobox D3)
- MUC4 (mucin 4, cell surface associated)
- STRA6 (signaling receptor and transporter of retinol STRA6)
- AL162458.1
- S100P (S100 calcium binding protein P)
- RARRES1 (retinoic acid receptor responder 1)
- IFIT5 (interferon induced protein with tetratricopeptide repeats 5)
- LAMB1 (laminin subunit beta 1)
- HOXB1 (homeobox B1)
- DHRS9 (dehydrogenase/reductase 9)
- RARA (retinoic acid receptor alpha)
- HOXC6 (homeobox C6)
- HOXB5 (homeobox B5)
- ZBTB16 (zinc finger and BTB domain containing 16)
- CTD-2034L19.1
- AC046134.3
- HBEGF (heparin binding EGF like growth factor)
- GPRC5A (G protein-coupled receptor class C group 5 member A)
- RARG (retinoic acid receptor gamma)
- RXRA (retinoid X receptor alpha)
- ID1 (inhibitor of DNA binding 1)
- PLAUR (plasminogen activator, urokinase receptor)
- TNFAIP2 (TNF alpha induced protein 2)
- CEBPB (CCAAT enhancer binding protein beta)
- NOL7 (nucleolar protein 7)
- PLAAT4 (phospholipase A and acyltransferase 4)
- HOXB2 (homeobox B2)

Study: PMID:15867264
